Organism: Homo sapiens
Source: MSigDB 2026.2.Hs, GO biological process

Members (28):
- VPS4B (vacuolar protein sorting 4 homolog B)
- CHMP7 (charged multivesicular body protein 7)
- SMPD1 (sphingomyelin phosphodiesterase 1)
- CHMP1A (charged multivesicular body protein 1A)
- TRIM72 (tripartite motif containing 72)
- SYTL4 (synaptotagmin like 4)
- VPS4A (vacuolar protein sorting 4 homolog A)
- CHMP2B (charged multivesicular body protein 2B)
- AHNAK (AHNAK nucleoprotein)
- CHMP4B (charged multivesicular body protein 4B)
- SYT11 (synaptotagmin 11)
- SYT7 (synaptotagmin 7)
- FER1L5 (fer-1 like family member 5)
- MYH9 (myosin heavy chain 9)
- S100A10 (S100 calcium binding protein A10)
- CHMP4C (charged multivesicular body protein 4C)
- CHMP5 (charged multivesicular body protein 5)
- CHMP4BP1 (charged multivesicular body protein 4B pseudogene 1)
- ARL8B (ARF like GTPase 8B)
- CHMP2A (charged multivesicular body protein 2A)
- MYOF (myoferlin)
- ANO5 (anoctamin 5)
- ANXA2 (annexin A2)
- CHMP4A (charged multivesicular body protein 4A)
- CHMP1B (charged multivesicular body protein 1B)
- RAB3A (RAB3A, member RAS oncogene family)
- CHMP6 (charged multivesicular body protein 6)
- CHMP3 (charged multivesicular body protein 3)

Set: GOBP_PLASMA_MEMBRANE_REPAIR
plasma membrane repair
Exact source: GO:0001778
